Set: central nervous system neuron differentiation
Species: Homo sapiens
Database: Harmonizome dataset GO Biological Process Annotations 2023
Description: The process in which a relatively unspecialized cell acquires specialized features of a neuron whose cell body resides in the central nervous system. (Gene Ontology, GO_0021953)
Link: http://amigo.geneontology.org/amigo/term/GO_0021953
Set type: biological process
Association: gene-biological process associations from curated gene annotations
Measurement: association by literature curation

Genes (32):
- AGTPBP1 (ATP/GTP binding carboxypeptidase 1)
- ATP7A (ATPase copper transporting alpha)
- BRINP3 (BMP/retinoic acid inducible neural specific 3)
- C21orf91 (chromosome 21 open reading frame 91)
- CBLN1 (cerebellin 1 precursor)
- CEND1 (cell cycle exit and neuronal differentiation 1)
- DRAXIN (dorsal inhibitory axon guidance protein)
- FAIM2 (Fas apoptotic inhibitory molecule 2)
- FOXN4 (forkhead box N4)
- GBA2 (glucosylceramidase beta 2)
- GET1 (guided entry of tail-anchored proteins factor 1)
- GRID2 (glutamate ionotropic receptor delta type subunit 2)
- ISL1 (ISL LIM homeobox 1)
- KNDC1 (kinase non-catalytic C-lobe domain containing 1)
- LHX1 (LIM homeobox 1)
- MAP2 (microtubule associated protein 2)
- MAPT (microtubule associated protein tau)
- MDGA1 (MAM domain containing glycosylphosphatidylinositol anchor 1)
- MDGA2 (MAM domain containing glycosylphosphatidylinositol anchor 2)
- NOVA2 (NOVA alternative splicing regulator 2)
- NPY (neuropeptide Y)
- NR4A2 (nuclear receptor subfamily 4 group A member 2)
- NTRK2 (neurotrophic receptor tyrosine kinase 2)
- OPHN1 (oligophrenin 1)
- PALS1 (protein associated with LIN7 1, MAGUK p55 family member)
- PHOX2B (paired like homeobox 2B)
- PROX1 (prospero homeobox 1)
- SIN3A (SIN3 transcription regulator family member A)
- SPOCK1 (SPARC (osteonectin), cwcv and kazal like domains proteoglycan 1)
- TAOK1 (TAO kinase 1)
- TOX (thymocyte selection associated high mobility group box)
- ZC4H2 (zinc finger C4H2-type containing)
